Organism: Homo sapiens
Source: Comparative Toxicogenomics Database

Marker or mechanism genes (6):
- IL6R (interleukin 6 receptor): PMID 16372246
- IL6 (interleukin 6): PMID 16372246
- TNFRSF8 (TNF receptor superfamily member 8): PMID 16372246
- TG (thyroglobulin): PMID 30373627
- C1S (complement C1s): PMID 11390518
- TNFSF8 (TNF superfamily member 8): PMID 16372246

Disease: Hashimoto Disease
Identifier: MESH:D050031
